Set: PMC10311050-mmc2.pdf-22-MEIS1-AS2 MEIS1
Species: Homo sapiens
Database: Enrichr library Rummagene transcription factors
Study: PMC10311050
Set type: gene sets mined from supplementary tables of open-access papers
Resource: https://rummagene.com/

Genes (106):
- ABCC4 (ATP binding cassette subfamily C member 4 (PEL blood group))
- ACTR3 (actin related protein 3)
- ADAMTSL1 (ADAMTS like 1)
- ANKRD28 (ankyrin repeat domain 28)
- APBB2 (amyloid beta precursor protein binding family B member 2)
- ARHGAP1 (Rho GTPase activating protein 1)
- ARHGEF2 (Rho/Rac guanine nucleotide exchange factor 2)
- ARSJ (arylsulfatase family member J)
- ATG7 (autophagy related 7)
- ATOH8 (atonal bHLH transcription factor 8)
- AZIN1 (antizyme inhibitor 1)
- CAP1 (cyclase associated actin cytoskeleton regulatory protein 1)
- CCDC97 (coiled-coil domain containing 97)
- CDC50B (cell division cycle 50 P4-ATPase accessory subunit B)
- CDCA4 (cell division cycle associated 4)
- CDIN1 (CDAN1 interacting nuclease 1)
- CENPT (centromere protein T)
- CHSY1 (chondroitin sulfate synthase 1)
- COL1A2 (collagen type I alpha 2 chain)
- CSF2 (colony stimulating factor 2)
- CSRNP1 (cysteine and serine rich nuclear protein 1)
- CTTNBP2NL (CTTNBP2 N-terminal like)
- CXCL1 (C-X-C motif chemokine ligand 1)
- CXCL2 (C-X-C motif chemokine ligand 2)
- CXCL3 (C-X-C motif chemokine ligand 3)
- DAPK3 (death associated protein kinase 3)
- DLX2 (distal-less homeobox 2)
- DOCK10 (dedicator of cytokinesis 10)
- DOCK2 (dedicator of cytokinesis 2)
- DOT1L (DOT1 like histone lysine methyltransferase)
- EGLN1 (egl-9 family hypoxia inducible factor 1)
- EHD1 (EH domain containing 1)
- EID3 (EP300 interacting inhibitor of differentiation 3)
- ENO1 (enolase 1)
- ESYT2 (extended synaptotagmin 2)
- ETV6 (ETS variant transcription factor 6)
- FGD6 (FYVE, RhoGEF and PH domain containing 6)
- FGF20 (fibroblast growth factor 20)
- FHOD1 (formin homology 2 domain containing 1)
- FLNB (filamin B)
- GADD45B (growth arrest and DNA damage inducible beta)
- GALNT10 (polypeptide N-acetylgalactosaminyltransferase 10)
- GASK1B (golgi associated kinase 1B)
- GFPT2 (glutamine--fructose-6-phosphate transaminase 2)
- GPRC5A (G protein-coupled receptor class C group 5 member A)
- GSAP (gamma-secretase activating protein)
- H4C1 (H4 clustered histone 1)
- H4C11 (H4 clustered histone 11)
- H4C12 (H4 clustered histone 12)
- H4C13 (H4 clustered histone 13)
- H4C14 (H4 clustered histone 14)
- H4C15 (H4 clustered histone 15)
- H4C16 (H4 histone 16)
- H4C2 (H4 clustered histone 2)
- H4C3 (H4 clustered histone 3)
- H4C4 (H4 clustered histone 4)
- H4C5 (H4 clustered histone 5)
- H4C6 (H4 clustered histone 6)
- H4C8 (H4 clustered histone 8)
- H4C9 (H4 clustered histone 9)
- INHBA (inhibin subunit beta A)
- KANK1 (KN motif and ankyrin repeat domains 1)
- LAYN (layilin)
- LTBP3 (latent transforming growth factor beta binding protein 3)
- LUZP1 (leucine zipper protein 1)
- MAP3K14 (mitogen-activated protein kinase kinase kinase 14)
- MDM2 (MDM2 proto-oncogene)
- MNT (MAX network transcriptional repressor)
- MSN (moesin)
- MXRA8 (matrix remodeling associated 8)
- NAV1 (neuron navigator 1)
- NAV2 (neuron navigator 2)
- NR1H3 (nuclear receptor subfamily 1 group H member 3)
- PACSIN2 (protein kinase C and casein kinase substrate in neurons 2)
- PANX1 (pannexin 1)
- PCSK7 (proprotein convertase subtilisin/kexin type 7)
- PDCD6IP (programmed cell death 6 interacting protein)
- PFKFB3 (6-phosphofructo-2-kinase/fructose-2,6-biphosphatase 3)
- PGRMC2 (progesterone receptor membrane component 2)
- PHACTR1 (phosphatase and actin regulator 1)
- PICALM (phosphatidylinositol binding clathrin assembly protein)
- PIEZO1 (piezo type mechanosensitive ion channel component 1 (Er blood group))
- PIGV (phosphatidylinositol glycan anchor biosynthesis class V)
- PKNOX2 (PBX/knotted 1 homeobox 2)
- PNRC2 (proline rich nuclear receptor coactivator 2)
- PPM1J (protein phosphatase, Mg2+/Mn2+ dependent 1J)
- PRR16 (proline rich 16)
- PRSS23 (serine protease 23)
- PTP4A2 (protein tyrosine phosphatase 4A2)
- RASSF1 (Ras association domain family member 1)
- RBM39 (RNA binding motif protein 39)
- RNF217 (ring finger protein 217)
- SEC14L2 (SEC14 like lipid binding 2)
- SERTAD1 (SERTA domain containing 1)
- SGK1 (serum/glucocorticoid regulated kinase 1)
- SLC6A6 (solute carrier family 6 member 6)
- SNX6 (sorting nexin 6)
- SOCS5 (suppressor of cytokine signaling 5)
- ST6GAL2 (ST6 beta-galactoside alpha-2,6-sialyltransferase 2)
- TENT5B (terminal nucleotidyltransferase 5B)
- TPCN1 (two pore segment channel 1)
- TRAF3IP2 (TRAF3 interacting protein 2)
- UBE2H (ubiquitin conjugating enzyme E2 H)
- VAMP3 (vesicle associated membrane protein 3)
- YWHAZ (tyrosine 3-monooxygenase/tryptophan 5-monooxygenase activation protein zeta)
- ZNF436 (zinc finger protein 436)
